Organism: Homo sapiens
Source: HGNC gene groups

Members (1):
- MYBL2 (MYB proto-oncogene like 2)

Further genes annotated to more specific terms (5):
LIN37, LIN52, LIN54, LIN9, RBBP4

Gene group: MMB complex subunits
References: PMID:32469866.
Identifier: HGNC group 2282
Child terms with annotated genes: MuvB complex subunits (5)
